Organism: Mus musculus
Source: miEAA, NPInter mature

microRNAs (78):
- mmu-miR-1193-3p
- mmu-miR-1251-5p
- mmu-miR-128-3p
- mmu-miR-130b-3p
- mmu-miR-133b-3p
- mmu-miR-133c
- mmu-miR-140-5p
- mmu-miR-143-3p
- mmu-miR-146a-5p
- mmu-miR-146b-5p
- mmu-miR-149-5p
- mmu-miR-15a-5p
- mmu-miR-15b-5p
- mmu-miR-16-5p
- mmu-miR-185-5p
- mmu-miR-1907
- mmu-miR-195a-5p
- mmu-miR-1962
- mmu-miR-219a-5p
- mmu-miR-22-3p
- mmu-miR-24-3p
- mmu-miR-28a-5p
- mmu-miR-291a-3p
- mmu-miR-294-3p
- mmu-miR-295-3p
- mmu-miR-296-5p
- mmu-miR-299a-5p
- mmu-miR-299b-3p
- mmu-miR-29b-3p
- mmu-miR-29c-3p
- mmu-miR-301a-3p
- mmu-miR-301b-3p
- mmu-miR-302b-3p
- mmu-miR-302d-3p
- mmu-miR-3064-5p
- mmu-miR-3085-3p
- mmu-miR-320-3p
- mmu-miR-322-5p
- mmu-miR-326-3p
- mmu-miR-328-3p
- mmu-miR-338-3p
- mmu-miR-346-5p
- mmu-miR-3473a
- mmu-miR-351-5p
- mmu-miR-370-3p
- mmu-miR-379-5p
- mmu-miR-452-3p
- mmu-miR-485-5p
- mmu-miR-497a-5p
- mmu-miR-503-5p
- mmu-miR-542-3p
- mmu-miR-590-5p
- mmu-miR-6240
- mmu-miR-6341
- mmu-miR-6342
- mmu-miR-6353
- mmu-miR-6367
- mmu-miR-6370
- mmu-miR-6382
- mmu-miR-6389
- mmu-miR-6394
- mmu-miR-6395
- mmu-miR-6410
- mmu-miR-6419
- mmu-miR-6539
- mmu-miR-665-3p
- mmu-miR-670-3p
- mmu-miR-6901-5p
- mmu-miR-6921-5p
- mmu-miR-721
- mmu-miR-7220-3p
- mmu-miR-7239-3p
- mmu-miR-744-5p
- mmu-miR-760-3p
- mmu-miR-7a-5p
- mmu-miR-7b-5p
- mmu-miR-876-5p
- mmu-miR-882

microRNA set: NONMMUG027055
